Organism: Homo sapiens
Source: Enrichr library GO Biological Process 2026
Set type: genes annotated to a Gene Ontology biological process
Resource: http://www.geneontology.org/

Genes (31):
ABCA12, ABCA13, ABCA3, ABCA5, ABCA7, ABCA8, ABCB4, ADIPOQ, APOA1, APOE, CAV1, CES1, CETP, EEPD1, GPS2, LIPG, LRP1, MPO, NFKB1, NR1H2, NR1H3, PLA2G2A, PLTP, PON1, PPARG,
PTCH1, RXRA, SCP2, SIRT1, TREM2, ZDHHC8

Gene set: Positive Regulation of Cholesterol Transport (GO:0032376)
